Disease: Moyamoya disease
Species: Xenopus laevis
Database: Alliance of Genome Resources disease annotations
Description: A cerebral arterial disease characterized by constriction of certain arteries at the base of the brain. Blood flow is blocked by the constriction and also by blood clots.
Identifier: DOID:13099
Synonyms: cerebrovascular Moyamoya disease; classic Moyamoya disease; Moya Moya disease; Moyamoya syndrome; MYMY; progressive intracranial arterial occlusion
Parent terms: is a carotid artery disease; is a cerebral arterial disease; is a Arterial Occlusive Diseases
Evidence codes: IEA electronic annotation

Associated genes (13):
- acta2.L (actin alpha 2, smooth muscle L homeolog): implicated via orthology, IEA based on ACTA2 (Hsa)
- acta2.S (actin alpha 2, smooth muscle S homeolog): implicated via orthology, IEA based on ACTA2 (Hsa)
- ano1.L (anoctamin 1, calcium activated chloride channel L homeolog): implicated via orthology, IEA based on ANO1 (Hsa)
- ano1.S (anoctamin 1, calcium activated chloride channel S homeolog): implicated via orthology, IEA based on ANO1 (Hsa)
- gucy1a1.L (guanylate cyclase 1 soluble subunit alpha 1 L homeolog): implicated via orthology, IEA based on GUCY1A1 (Hsa)
- gucy1a1.S (guanylate cyclase 1 soluble subunit alpha 1 S homeolog): implicated via orthology, IEA based on GUCY1A1 (Hsa)
- mhc1-uaa.L (major histocompatibility complex, class I, UA alpha chain L homeolog): implicated via orthology, IEA based on HLA-A (Hsa)
- nos3.L (nitric oxide synthase 3 L homeolog): implicated via orthology, IEA based on NOS3 (Hsa)
- phactr1.L (phosphatase and actin regulator 1 L homeolog): implicated via orthology, IEA based on PHACTR1 (Hsa)
- phactr1.S (phosphatase and actin regulator 1 S homeolog): implicated via orthology, IEA based on PHACTR1 (Hsa)
- rnf213.L (ring finger protein 213 L homeolog): implicated via orthology, IEA based on RNF213 (Hsa)
- timp2.L (TIMP metallopeptidase inhibitor 2 L homeolog): implicated via orthology, IEA based on TIMP2 (Hsa)
- timp2.S (TIMP metallopeptidase inhibitor 2 S homeolog): implicated via orthology, IEA based on TIMP2 (Hsa)
